Organism: Drosophila melanogaster
Source: FlyEnrichr library GO Biological Process 2018
Set type: genes annotated to a Gene Ontology biological process

Genes (10):
- AGO2 (Argonaute 2)
- CRIF (CR6-interacting factor)
- Dcr-2 (Dicer-2)
- DIP1 (DISCO Interacting Protein 1)
- FoxK (Forkhead box K)
- Npl4 (Nuclear protein localization 4)
- RNASEK (Ribonuclease kappa)
- Sec61alpha (Sec61 alpha subunit)
- TER94 (Transitional endoplasmic reticulum 94)
- Ufd1 (Ubiquitin fusion-degradation 1-like)

Gene list: cellular response to virus (GO:0098586)
